Organism: Homo sapiens
Source: Harmonizome dataset Biocarta Pathways
Set type: pathway
Association: protein-pathway associations from curated pathways
Measurement: association by literature curation

Genes (13):
ARNT, CDKN1A, COPS5, CREB1, EP300, EPO, EPOR, HIF1A, JAK2, JUN, NFKBIA, RELA, SOD2

Set: erythropoietin mediated neuroprotection through nf-kb
Link: http://cgap.nci.nih.gov/Pathways/BioCarta/h_eponfkbPathway
